Disease: oculopharyngodistal myopathy 2
Species: Caenorhabditis elegans
Database: Alliance of Genome Resources disease annotations
Description: An oculopharyngodistal myopathy that is characterized by onset of distal muscle weakness, mainly of the lower limbs, and/or ophthalmoplegia in the second or third decades of life, and that has material basis in heterozygous trinucleotide repeat expansion (GGC(n)) in the 5-prime untranslated region (UTR) of the GIPC1 gene on chromosome 19p13.
Identifier: DOID:0081298
Synonyms: GIPC1-RELATED CONDITION; OPDM2
Parent terms: is a autosomal dominant disease; is a oculopharyngodistal myopathy
Evidence codes: IEA electronic annotation

Associated genes (2):
- gipc-2 (PDZ domain-containing protein): implicated via orthology, IEA based on GIPC1 (Hsa)
- gipc-1 (PDZ domain-containing protein): implicated via orthology, IEA based on GIPC1 (Hsa)
